proton transmembrane transporter activity
Gallus gallus, Gene Ontology annotations

Enables the transfer of a proton from one side of a membrane to the other.

Identifier: GO:0015078
Synonyms: hydrogen ion transmembrane transporter activity; proton transporter activity
Parent terms: is a monoatomic cation transmembrane transporter activity
Child terms with annotated genes: 3-sulfino-L-alanine: proton, glutamate antiporter activity (1); cytochrome-c oxidase activity (5); acetylcholine:proton antiporter activity (1); quinol-cytochrome-c reductase activity (3); NADH dehydrogenase (ubiquinone) activity (17); P-type proton-exporting transporter activity (1); proton-translocating NAD(P)+ transhydrogenase activity (1); proton channel activity (24); solute:proton symporter activity (13); monoamine:proton antiporter activity (4); polyamine:proton antiporter activity (1); proton-transporting ATPase activity, rotational mechanism (20); metal cation:proton antiporter activity (20); chloride:proton antiporter activity (2); L-glutamate:proton antiporter activity (1); gamma-aminobutyric acid:proton antiporter activity (1)
Aspect: molecular function
Evidence codes: IBA biological aspect of ancestor; IEA electronic annotation

Genes annotated directly (4):
- ATP6V0B (ATPase H+ transporting V0 subunit b): contributes to, IEA | enables, IEA
- ATP6V0C (ATPase H+ transporting V0 subunit c): contributes to, IEA | enables, IEA
- ATP6V1C1 (ATPase H+ transporting V1 subunit C1): contributes to, IEA | enables, IEA
- SLC25A14 (solute carrier family 25 member 14): enables, IBA; IEA

Genes annotated directly: enables, IEA (13):
ATP5G1, ATP5G2, ATP5G3, ATP5H, ATP5I, ATP5J, ATP5L, ATP5PB, ATP6V1C2, MT-ATP6, MT-ATP8, SLC46A1, SLC4A11

Genes annotated directly: contributes to, IEA (4):
- ATP6V0A2 (ATPase H+ transporting V0 subunit a2)
- ATP6V1A (ATPase H+ transporting V1 subunit A)
- ATP6V1D (ATPase H+ transporting V1 subunit D)
- ATP6V1G1 (ATPase H+ transporting V1 subunit G1)

Further genes annotated to more specific terms (96):
- ATP6V0A1 (ATPase H+ transporting V0 subunit a1)
- OTOP1 (otopetrin 1)
- SLC11A2 (solute carrier family 11 member 2)
- GHITM (growth hormone inducible transmembrane protein)
- NDUFA10 (NADH:ubiquinone oxidoreductase subunit A10)
- ATP6V1G3 (ATPase H+ transporting V1 subunit G3)
- MT-CO3
- SLC9A6 (solute carrier family 9 member A6)
- SLC25A22 (solute carrier family 25 member 22)
- OTOP3 (otopetrin 3)
- SLC30A1 (solute carrier family 30 member 1)
- NOX5 (NADPH oxidase 5)
- SLC32A1 (solute carrier family 32 member 1)
- SLC45A3 (solute carrier family 45 member 3)
- SLC45A4 (solute carrier family 45 member 4)
- SURF1 (SURF1, cytochrome c oxidase assembly factor)
- MT-CYB
- MT-CO2
- SLC11A1 (solute carrier family 11 member 1)
- UQCRFS1 (ubiquinol-cytochrome c reductase, Rieske iron-sulfur polypeptide 1)
- ATP5B (ATP synthase, H+ transporting, mitochondrial F1 complex, beta polypeptide)
- SLC30A5 (solute carrier family 30 member 5)
- SLC2A13 (solute carrier family 2 member 13)
- CYTB (cytochrome b)
- NDUFV1 (NADH:ubiquinone oxidoreductase core subunit V1)
- NDUFS3 (NADH:ubiquinone oxidoreductase core subunit S3)
- SLC16A3 (solute carrier family 16 member 3)
- MT-CO1
- NNT (nicotinamide nucleotide transhydrogenase)
- LETM1 (leucine zipper and EF-hand containing transmembrane protein 1)
- SLC18A3 (solute carrier family 18 member A3)
- MT-ND5
- ATP5D (ATP synthase, H+ transporting, mitochondrial F1 complex, delta subunit)
- SLC45A1 (solute carrier family 45, member 1)
- ATP5J2 (ATP synthase, H+ transporting, mitochondrial Fo complex subunit F2)
- ATP5E (ATP synthase, H+ transporting, mitochondrial F1 complex, epsilon subunit)
- SLC45A2 (solute carrier family 45 member 2)
- SLC9A2 (solute carrier family 9 member A2)
- ASIC5 (acid sensing ion channel subunit family member 5)
- TCIRG1 (T-cell immune regulator 1, ATPase H+ transporting V0 subunit a3)
- ATP6V0D2 (ATPase H+ transporting V0 subunit d2)
- SLC30A8 (solute carrier family 30 member 8)
- MT-ND1
- SLC9A9 (solute carrier family 9 member A9)
- SLC30A2 (solute carrier family 30 member 2)
- ATP6V1E1 (ATPase H+ transporting V1 subunit E1)
- ATP6V1H (ATPase H+ transporting V1 subunit H)
- ATP6V0A4 (ATPase H+ transporting V0 subunit a4)
- SLC9A4 (solute carrier family 9 member A4)
- CLCN3 (chloride voltage-gated channel 3)
- MT-ND6
- SLC7A11 (solute carrier family 7 member 11)
- LOC422276 (sodium/hydrogen exchanger 2-like)
- ATP6V1B2 (ATPase H+ transporting V1 subunit B2)
- SLC18A2 (solute carrier family 18 member A2)
- SLC18B1 (solute carrier family 18 member B1)
- CTNS (cystinosin, lysosomal cystine transporter)
- SLC9A5 (solute carrier family 9 member A5)
- HVCN1 (hydrogen voltage gated channel 1)
- NDUFS7 (NADH:ubiquinone oxidoreductase core subunit S7)
- MT-ND4L
- NDUFS8 (NADH:ubiquinone oxidoreductase core subunit S8)
- SLC9A3 (solute carrier family 9 member A3)
- ATP6V0D1 (ATPase H+ transporting V0 subunit d1)
- MTNAP1 (mitochondrial nucleoid associated protein 1)
- ATP12A (ATPase H+/K+ transporting non-gastric alpha2 subunit)
- ND2 (NADH dehydrogenase subunit 2)
- NDUFS2 (NADH:ubiquinone oxidoreductase core subunit S2)
- ATP5C1 (ATP synthase, H+ transporting, mitochondrial F1 complex, gamma polypeptide 1)
- ATP5O (ATP synthase, H+ transporting, mitochondrial F1 complex, O subunit)
- ATP5F1AW (ATP synthase F1 subunit alpha W chromosome)
- MT-ND2
- MT-ND4
- NDUFS1 (NADH:ubiquinone oxidoreductase core subunit S1)
- CLCN7 (chloride voltage-gated channel 7)
- TMEM173 (transmembrane protein 173)
- COX1 (cytochrome c oxidase subunit I)
- MT-ND3
- ND5 (NADH dehydrogenase subunit 5)
- SLC9A8 (solute carrier family 9 member A8)
- SLC15A4 (solute carrier family 15 member 4)
- SLC9A1 (solute carrier family 9 member A1)
- ATP6V0E1 (ATPase H+ transporting V0 subunit e1)
- A0A8V0ZSH6
- TMEM175 (transmembrane protein 175)
- A0A8V0Z2H4
- ATP5F1AZ (ATP synthase F1 subunit alpha Z chromosome)
- TMCO3 (transmembrane and coiled-coil domains 3)
- NDUFV2 (NADH:ubiquinone oxidoreductase core subunit V2)
- SLC25A12 (solute carrier family 25 member 12)
- OTOP2 (otopetrin 2)
- LOC776719 (V-type proton ATPase catalytic subunit A-like)
- CHP1 (calcineurin like EF-hand protein 1)
- LOC100859230 (putative cation exchanger C521.04c-like)
- SLC9A7 (solute carrier family 9 member A7)
- SLC15A2 (solute carrier family 15 member 2)
